Gene set: positive regulation of cell motility
Species: Homo sapiens
Database: Harmonizome dataset GO Biological Process Annotations 2023
Description: Any process that activates or increases the frequency, rate or extent of cell motility. (Gene Ontology, GO_2000147)
Link: http://amigo.geneontology.org/amigo/term/GO_2000147
Set type: biological process
Association: gene-biological process associations from curated gene annotations
Measurement: association by literature curation

Genes (222):
ACTG1, ACTN4, ACVR1, ADAM10, ADAM17, ADAM9, ADRA2A, AIF1, AKT2, ANGPTL3, APC, ARHGEF39, ATM, BCAR1, BMP2, C1QTNF8, CARMIL1, CARMIL2, CASS4, CAV1, CAVIN1, CBLL1, CCAR1, CCDC25, CCL11,
CCL19, CCL21, CCL24, CCL26, CCL3, CCL5, CCL7, CCNA2, CCR1, CCR7, CD151, CDC42, CDH13, CDH5, CEACAM6, CEMIP, CEP43, CFAP20, CGA, CIB1, CLDN1, CLDN3, CLDN4, CLEC7A, CNTN1,
COL1A1, CPNE3, CRIPTO, CSF1, CSF1R, CTSH, CXCL12, CXCL16, CXCR4, DAAM2, DAB2, DDRGK1, DRD1, DUOX1, DUOX2, DUOXA2, EDN1, EGF, EGFR, ELP3, ELP5, ELP6, EPHA1, EPHA2, EPHA4,
EPHB2, F10, F2R, F2RL1, F7, FAM107A, FAM110C, FAM89B, FER, FERMT2, FERMT3, FGF1, FGR, FLT1, FLT4, FSHB, FZD4, GCNT2, GPER1, GPNMB, GRB7, GRN, HAS2, HBEGF, HGF,
HRAS, HSPA5, IGF1, IGF1R, IL1B, IL4, INS, INSR, ITGA6, ITGAX, ITGB1, KDR, KIT, LAMB1, LAMC2, LEF1, LGR6, LRRC15, MAP4K4, MAZ, MDK, MGAT5, MIEN1, MMP14, MMP7,
MYADM, MYLK, MYO1C, MYOC, NEDD9, NOTCH1, NTF3, NTN1, NTRK3, NUMB, PAK1, PDCD10, PDGFA, PDGFB, PDGFC, PDGFD, PDGFRA, PDGFRB, PDPN, PECAM1, PHPT1, PIK3CD, PIK3R3, PLAU, PLET1,
PODXL, PPM1F, PPP3CA, PRKCA, PTK2, PTK2B, RACK1, RDX, RET, RHOC, RHOD, RIPOR1, ROCK2, ROR2, RUFY3, SACK1H, SDCBP, SEMA3B, SEMA3C, SEMA3D, SEMA3E, SEMA3F, SEMA3G, SEMA4A, SEMA4B,
SEMA4C, SEMA4D, SEMA4F, SEMA4G, SEMA5A, SEMA5B, SEMA6B, SEMA6C, SEMA6D, SEMA7A, SERPINB3, SH3RF2, SMIM22, SMO, SNAI1, SNAI2, SOD2, SPAG9, SPHK1, SPOCK2, SPRY2, STAT3, STX4, SUN2, SYNE2,
TCAF2, TGFB1, TGFBR1, THBS1, TIAM1, TJP1, TMSB15A, TRADD, TRIM32, TRIP6, TWIST1, TWIST2, UBE2I, VEGFA, VIL1, VSIR, WASHC1, WNT5B, XBP1, ZNF268, ZNF304, ZNF703
